apparent mineralocorticoid excess syndrome pathway
Homo sapiens, Rat Genome Database Pathway Ontology annotations

An autosomal recessive condition resulting from alterations in steroid metabolism due to defects in HSD11B2 gene.

Identifier: PW:0002466
Parent terms: is a inborn error of steroid metabolism pathway
Evidence codes: EXP inferred from experiment

Genes annotated directly: EXP from SMPDB (11):
AKR1C4, AKR1D1, CYP11A1, CYP11B1, CYP11B2, CYP17A1, CYP21A2, HSD11B1, HSD11B2, HSD3B1, HSD3B2
